CLEC2L (Homo sapiens): relations recorded in curated interaction databases

CLEC2L interacts with EXT2 (BioGRID) [PMID 17353931]; FIBP (BioGRID) [PMID 17353931].